# AR (androgen receptor)

Organism: Homo sapiens
Source: ChEA3 tissue library, endocrine glands
Content: genes co-expressed with the factor in samples of this tissue

Co-expressed genes (300):
NFIA RALGAPA2 TRIM2 IRS4 FOCAD MAGI1 TNS1 LRIG3 EFCAB6 OCLN EPHA3 LIPG BLTP1 BOC KY RP11-712B9.6 ARHGAP31 SLC20A2 AFF1 TMT1A CFLAR CDON ST3GAL1 TSHR RP11-848G14.5
FSCN1P1 MYO9A GLUL RP11-114N19.5 ARID1B SORL1 HERC1 CLN5 MAOA DDX10P1 SETBP1 PRDM11 STOX2 SPTLC3 HECTD4 SESN3 NTRK2 PTPRG GALNT17 NPNT BCL2 VPS13D MTR CYBRD1 ST6GAL2
FAM184A ESYT3 LCLAT1 USP54 SETX HLA-DPB2 ARAP2 NEBL ALDH7A1P1 PARP8 PLA2R1 SNED1 SYNE2 SASH1 FBXO25 UNC5C NR3C2 RYR2 RNF144B ZBTB20 PWWP3B FAM53B STARD13 TLN2 RP11-124L9.2
TRMT9B DMXL1 AP000857.2 ADD3 TFCP2L1 SACK1B RPS26P21 RPL12P20 CHD6 FLT1 NDUFB4P6 WDR72 DNAH7 AC124312.1 FZD1 PPP1R8P1 RAPH1 COL4A5 PRSS48 PRTG SLC26A7 AC026348.1 BIRC6 RREB1 RP11-98J23.1
SORT1 GLG1 DOCK1 GOLGB1 TIMP3 RP11-632K20.7 CUBN NFIB LRP2 ADGRF5 TNRC6B HLF NMNAT1P1 CRYBG3 AXIN2 IYD LRIG1 B4GALNT2 DNM1P47 PREX2 LTBP2 FBXO15 PLEKHH1 HERC2 SPG11
PBX1 RPL17P3 MYCBP2 RP11-731D1.1 ZNF772 EPB41L5 CGNL1 ELMO1 NCOR1 STXBP5L MTARC1 UTRN CPLANE1 RP11-56H7.2 PCM1 KAT6B ZNF804B KIAA0825 CDH5 PTPN13 NSD1 RP11-1J11.1 NBEA N4BP2 FYCO1
AQP4 RP11-528A10.2 UBR3 ST6GALNAC3 ACOT11 THADA PARM1 KDM4B OR10AD1 WDR7 WWOX KDM4C RP5-926E3.1 RAPGEF2 ITGA9 GTF2IRD2B SCUBE3 KANK1 AC003989.4 SECISBP2 KRT19P2 PLPP3 TG ERVW-1 PDE8B
GARIN6 SSR1P1 APBB2 SPARCL1 AKAP13 ZNF507 HIPK1 DTNA ABAT AC003989.3 ZNF471 GRHL2 HECTD1 SZT2 USP34 CAPS2 RP11-677M14.6 POLI YBX1P3 MED13L KDR BPTF RAB11FIP1P1 COL4A4 ITPR1
PTPRB NDUFA3P2 CCT4P2 LRP1B GSN NT5C2 MYO5C ITSN2 MAGI3 PTPRM DOCK5 PATJ BAZ2B RFTN1 KLHL3 SLC1A1 GOLGA8N RUFY3 FAT4 ABLIM1 AHCYL2 PLA2G4F ZNF91 BMPR1A C1QTNF7
CCDC85A RP11-602M11.4 PPP1R21 RP11-231N9.1 CYP51A1P3 LIFR PTPRS ALMS1 PFKFB2 RALGAPA1 JADE1 TENM4 MON2 DNAAF9 ZFYVE9 EFHC1 ZNF859P KRTAP5-11 CDCA4P1 SNX18P3 TIGD1 BMP8A PTPN4 RP11-1007J8.1 RP11-403I13.10
SH3BGRL2 NOPCHAP1 AP000769.1 CTD-2182N23.1 DOP1A SNX18P12 IRS1 VPS13C ADGRA3 GTF3C1 MTND1P21 TASOR ADGRL2 NKTR FARP1 HDAC1P2 ASAH1 OR2A2 KIAA1671 OR2A7 MRTFB FBXO34 PHB1P6 LRP8 KDM1B
RANBP2 ZBTB16 MMRN2 SHPRH SNRPGP18 SORBS2 LONP2 SMAD9 DEPTOR FGFR2 KMT2C COL4A3 FGD6 ZXDC CCSER1 MAP3K1 HOMER1 ERCC6 SMAD6 ZNF727 SLC4A4 DDHD1 AC069063.1 GAS7 DUOX1
